Organism: Homo sapiens
Source: Enrichr library TISSUES Curated 2025 (part 2 of 3)
Set type: genes or proteins expressed in a tissue or cell type
Resource: https://tissues.jensenlab.org/Search

Genes, continued:
PLD3 UBD KPNA5 RALGAPA2 ATP5MK EFEMP2 RCAN1 CYP27B1 RWDD3 PPP5C SRL WDR24 STK36 KLK11 AURKAIP1 TRMT112 MID2 ZNF683 RPL10L SDSL TBATA SLCO1C1 SBNO1 SARNP ASXL3
LAMTOR5 CEP43 EPYC GPC5 MRPL37 TES ZNF256 FAM89B ANKRD12 CCDC180 CDC73 HAGH EPX CATSPERG AP2M1 TASOR CAMKK2 NUTF2 CENPA PDF NDUFAB1 DACH1 ZNF57 UBL3 ZCCHC8
SECISBP2L LRRC61 EEF1AKMT4 SOFU1 ALG2 RLBP1 MICAL2 SPATA31A3 SLC43A2 CXCL5 GAL3ST4 HEG1 PNCK TEX13A CDC42EP3 SPTSSB ZNF385D FLT1 COMP OPALIN SANBR LLGL1 PRLR EGFLAM SUN1
KLHL25 MALL ZNF71 ADAT1 RPN2 LITAF MUC19 ING4 PROM2 PIGO CETN2 PCBP2 ZNF415 OXLD1 LRCH3 PTPRB NRSN2 ARHGEF26 POLD3 TNK2 CD300LG RNF144A CREBRF PEDS1 CENPT
FOLH1 TLN1 GRK5 LTBP3 PRKCH FDFT1 SLC25A1 KRT19 MZT2A BRINP1 FAM124B VPS33B TMEM139 UNC93A TMEM182 RBM4 SCARB1 STS LRP10 RPL35 FKBP4 TLL1 ZNF207 RHOT2 DRC11
GRTP1 ATAD3B PI3 LEFTY2 GOLPH3L ENTPD6 NDUFA2 PTPRE CEP57 LMF2 BBS9 TEX10 SLC22A5 POLR2J ADAMTS6 CCT2 ITM2C FBXO42 OR2A14 PGA4 NADSYN1 ITGA11 FAM186B TAF2 PTGER2
UBE2D4 FAM151A SNCAIP GPR31 WBP2 CSTF3 PLEKHA8 ZCCHC14 ZNF611 CPQ KCNE5 HINT1 FAM163A SIGMAR1 GNAL WDR6 PDE5A TMEM106A TTLL12 PPID PLCB3 ENTPD1 CRISP2 ACAP2 AGBL2
OR4F6 IL1R1 ENDOD1 NUP43 RABEP1 ZNF512 ZNF493 APCDD1L TET2 NECTIN4 DOK7 CTAGE6 ACTL7A MAD1L1 LONP1 ATXN2L ARMCX2 FIP1L1 CLEC4E CCDC107 ACTR1B PPM1N ZNF8 ZNF829 MCMDC2
TNS2 GJB3 DCK ARMCX3 KIF3C PLG RMDN2 FAR1 SCUBE3 LRRC26 SIRPA FUBP3 IST1 PLAUR UBXN11 NUFIP2 EVA1B IPO8 HSPA8 UQCRFS1 MMP15 TIA1 SLC25A35 DGUOK FBXL7
NIPAL1 FKBP3 EEF1AKMT3 CLCNKB MLH1 MRPS5 MARVELD3 PRICKLE3 SULT1A1 TMEM161B NPC2 TGM2 ATP4A EPHB4 INO80E IDI1 ZNF641 CCDC62 ST6GAL1 SYMPK SERPING1 GBA2 FCGRT TRAM1 P2RX2
CD109 MEX3D NSUN6 ANAPC11 CORO1B EMG1 HHIPL2 POM121C TMEM184B HP1BP3 COL9A1 PRORP POGLUT1 ACSL4 IFT88 PCIF1 TRIM6-TRIM34 DUSP10 KIF20A POTEE MLPH CACNA1H RSL24D1 RYR3 CFAP74
OR2M4 ERG SHFL STIL ERICH3 GRID1 CNOT1 HNRNPD ETV6 AANAT SEPTIN10 PIBF1 MAEL ORMDL2 NDUFA5 IL1RAPL1 HNRNPUL1 ARSD XKR3 KNSTRN PPIH MNAT1 SERPINH1 ZCCHC17 ANTKMT
LUZP1 SCAMP3 CBLL1 ZNF257 WDR13 TRUB1 IER3 NHERF2 COQ10A CMTM2 NAA38 SLC5A6 HOXA5 LRRC3B ADAM18 PCMTD2 NOSTRIN MILR1 ZPLD1 KLHL10 ARSF TBL3 DDX53 DR1 LMF1
SLC16A7 CASC3 ALG6 UQCR10 KREMEN2 CXXC5 CREB1 CATSPERB SPACA1 ODF1 EIF4B SETDB1 MFN2 COL6A5 OR2L3 GP1BB SNX11 RAB11FIP3 CDAN1 SCYL1 GIGYF1 CSAG2 DCAF4L1 ZBTB41 DNAH12
DDX24 AKAP1 ZC3H11A ALPP EIF4G3 HEBP2 TP53BP2 CEBPZ CASZ1 UGDH DHODH TMPRSS11B NAIP ANKRD7 RNF186 KIF5B UNC5B LSR ATP6V1B2 YWHAZ PHLDB1 CDK2AP2 TMEM175 MYL6 TINAGL1
MSH2 SLC41A3 STYX GRWD1 IL10RB DNASE1 ZNF329 GYS1 GPN3 FARSA MBOAT7 ZNF581 ZCCHC4 DNAAF1 NT5E TECPR1 ANKRD45 LRRC43 OPHN1 RBMY1J OSGEPL1 KATNBL1 ZNF275 SENP8 MTMR6
PIGU BCLAF1 KATNAL2 NT5DC1 USH1C FAM32A NFATC4 RNF217 CEP95 LIN7A SHMT1 AP1S2 DPP8 TRPS1 CHAF1B METTL2B RNASEK MED14 LRFN4 GEMIN5 GNG11 CXCL9 SLC9A8 TCTN2 MPZL1
RPL41 ACER2 ORC6 TMEM87A LSM14B ZFAT DCST1 KMT5B MDH1B PPP2R5E ZNF92 CNOT6L C1QTNF6 NPY4R2 ZP2 PEAK1 UBE2B DBNL SRP19 PTPN1 NMUR2 FRZB INPP5B CDH15 TRIO
CHD6 SLC25A39 TFAP2C HECTD1 RAB29 ZNF467 FAM171A1 ACLY SLC39A5 FSHR AIDA YME1L1 IFNGR1 MYCBPAP RBCK1 CKS1B ARAF MYO3B DIXDC1 SAMHD1 TCP1 SART3 ZMIZ2 EXOC2 GBP1
ELOVL5 SLC25A45 ZFYVE27 POM121 PHF8 FBXO25 TTI2 GPX2 UNC119 RNASE3 FEM1C NSRP1 REV3L XIAP ARHGAP27 TNS4 HTR2C PRDX5 TK2 GRSF1 BMP7 ZNF184 MRAP2 JADE2 RXYLT1
LOC112694756 TEAD2 DNM3 SLC36A2 SPRY4 NTRK1 HSPB8 BDKRB2 RNMT CLEC20A LSM5 PKN3 TPCN1 TMEM41A NCDN DCTPP1 HIGD1B WWC2 PRKACB SGCD NUP85 PPP2R5C NOX5 TRIM52 PTN
SPINDOC JMJD6 NDUFA12 PROCA1 OSR2 ADGRG1 NICN1 CFAP263 TAB3 TMEM132B NUDT11 MRM3 SLC22A16 SLC12A4 RBBP5 COL6A3 STX11 GNA15 SERP1 DOCK11 SASH1 AJUBA PISD DLC1 TNFAIP8
CSMD3 TNFSF18 ARPC1A RPS27A HERPUD2 KCNH8 OSCAR LIN28A ATE1 NOTO SSX3 MOSMO LPGAT1 KLK8 CYFIP1 MTMR10 ITPRID2 DLGAP3 SEC23A SEPTIN2 TTC7B SNF8 EWSR1 ACAA1 DENND2C
TNPO3 WDR44 TMEM266 ECHDC1 EID3 PYROXD2 GNG5 USP36 TMPRSS13 H2BC5 CH25H RAP2B FSCN3 PARG USP25 PLBD2 SEMA5B SIRAL1 SLBP PAPLN LEP OR2AG1 ELL3 CATSPER2 KLHDC9
UBE2R2 EEPD1 PDHA2 MAP1S GEMIN7 IQSEC1 VSIG10 ZNF586 ZNF165 NOP2 GPATCH4 RMDN3 DUS4L NDUFS2 RPS27 PGC DPPA3 LRRFIP2 SLC22A13 GIMAP5 DNALI1 ADAD1 EXTL3 FAM184A SPMAP2
DNAJB1 FAM50B ZNF580 RNF24 SNAPC1 FOXA3 CLASP2 SLC35G3 SLC35B3 ARL17B NDUFV1 METTL4 OR2A12 HTRA2 DHPS DPY19L1 GTSE1 KDM5A ESRP2 USP2 RMND5A DUSP4 ITGB1 EXOSC8 TXNDC17
GLIS1 CYB5R4 ROMO1 LRAT COX17 SLC2A4RG PLCG1 CPLANE1 SLC7A10 NUDT1 PUDP GIPC2 SLC2A11 EHMT1 P4HA3 FCN3 CCDC51 ASF1B DDX60 ZNF814 PIF1 RRS1 SRPK3 ADAM12 TSPAN3
CNOT2 SLC6A14 ZNF358 CYB5R3 SLC6A4 KYAT1 LMLN ZNF324B AGMAT CYP7A1 SCARA3 TPGS1 MSH6 OAS2 PGRMC2 IGFBP5 SCN1B BMPR2 ITPRIPL1 EIF4ENIF1 CYP4V2 PCK1 MBD4 APTX MVD
H3-4 AGO1 TAOK2 SH2D3A PEX5 DHX33 FAM174C CCDC12 WNT2 LIPT1 DARS2 PTGER3 E4F1 FAM8A1 IL6R RABGEF1 RPS13 AGPAT3 ANGPTL4 HERPUD1 MEX3B DMRT1 SYT16 AZIN2 GSTO2
GMNN MANSC1 NUDT13 PHACTR4 ZDHHC24 HECTD3 PLEKHM1 MINDY1 VPS72 TPM3 URM1 ELOVL1 TASOR2 PNISR MYB ZNG1A ARL15 TOR1A PPHLN1 ZNF7 PPP2R3C OPCML MSMB SP4 CCDC127
SLC16A5 NAA15 LONP2 FBXO5 ATP8A2 IDH2 AGPAT2 BCAT1 TMEM106C ERO1B SMN2 DPPA4 PEX2 LRRC23 DLK1 OR6X1 USP34 AHCYL2 VWA2 KHSRP PGRMC1 SUSD6 PAFAH1B2 ACOT4 PTK2
POLR3K CCDC38 KAT7 SLC17A4 PIK3IP1 ACOT2 SPSB3 MED20 TNFRSF8 SEPTIN6 NACA PSG8 PPP2CA TGFBR1 COL4A6 LAMP5 UPK3B AGPAT5 CXCR3 PLPBP OR52N5 SMPD4 SLC26A6 SAMD9L SMAD3
CSTF1 SMG5 LGI4 DNAJC11 CLU PCDHGA11 MCTP2 QTMAN HPS6 INPP5A COX4I1 SPACA5B SCRN3 RCN1 UBQLN2 CISH CPSF2 HAUS4 PODNL1 L3MBTL1 EXO5 TMEM53 P2RX1 TLCD5 HTRA1
TOMM5 IKZF2 RPP38 ESX1 CATSPERH TRIM43 TAF7L ORC4 SERPINA1 HDGFL3 FICD SERPINB7 ABHD4 MCOLN2 FAM174B SFI1 ARMC2 GLIPR1L2 RNF19A DMRTC1 SLC22A9 WDR75 FKBPL SBF1 PLCD4
ELAPOR1 WARS2 CMPK2 HCFC1 ABCA8 WDFY3 CAPSL COL17A1 ARHGEF12 KLHL12 NUCB1 MGLL ENTHD1 GATM UNG RPS4Y1 CDC42EP4 GPATCH2 NDUFS5 SLC22A23 TRMT13 FXR2 RNF17 NAGK CYP2U1
POLR1D ELP2 BEND2 TEKT1 FGF18 TBC1D16 KRT7 STON1-GTF2A1L AMPH TSSK4 HOXB9 GPR146 NR1H3 PRELID1 DCBLD2 RGS22 ZNF335 UBE3A PRSS36 LBHD1 CDKN1B PCK2 GSTM1 SVIL CRACR2B
GART AADACL3 CPSF3 TLR2 CEP295 RIC1 TAF1L CASP4 ZNF532 TEX101 TPTE2 POLR2C NOL10 PTPN23 ESF1 MAGEA1 LDLR PALM2AKAP2 CDC7 ALDH1B1 PDGFB ARB2A ATP5MG RABIF PPFIA4
CCDC57 CHCHD7 PNKD UIMC1 OBI1 FNDC8 FOXK1 EXOC3L2 SLC46A2 EYA1 ADAM33 TUBGCP5 ASB17 ANKEF1 TMEM59 TOR2A FOXA1 SLC25A33 NME7 PCGF1 ZNF160 PEG10 MRPL42 JMJD1C FOXR2
HASPIN USP15 DIMT1 TNKS2 NHLRC3 ABCC10 TKFC MEF2A FIBIN APOL5 KCND1 MSH5 PAXIP1 AGA SH3BP1 SLC37A4 LRRC69 PGAP3 MXD1 TLCD3B ASPA TSR3 FAXC ZNRF2 UBTF
ANKRD23 MOGS YBX3 EGF MCL1 CCDC22 IGFBP1 SEC63 FBXL19 CCSAP EIF3K PRAC1 CYP4A11 ZFPM2 LPIN1 THAP12 CHORDC1 CGGBP1 TSNAX SNRNP27 WWOX SKP1 ECM2 DUSP15 ACTRT1
SPATA16 NUDT21 LUC7L3 SLC39A3 STAM2 PDCD11 UBA3 TBC1D15 IFI6 DUSP3 TBC1D3B PAX4 VGF SART1 OGT HYI NRROS VWA1 DEFB108B SNX27 AOC1 POTEF NUDT10 GARIN3 ZNF148
MICU2 ARRB2 RIPK1 LPCAT2 CFAP298 MOB3B SAV1 BUB1B APRT CCL13 SPOCD1 SNRPB2 ERCC6L ATF4 CLDN14 NOTUM RCBTB1 THSD4 WASF2 ACP6 SPG7 AKIP1 SLC52A3 GKN1 WNT4
KIT R3HDM2 SLC7A1 OR5A1 SPMIP9 ZFP28 GPRC6A TMEM18 PRMT7 HUS1 KIF7 MYO18A GSG1 P2RY2 LYG1 PTPRA RALY SNX13 HELLS PRSS38 SPIN2B VCAM1 TMEM260 TDP1 ZFYVE9
DHX40 PAFAH1B3 MITD1 PEBP1 ACOX1 PHF7 SOSTDC1 CETN1 CNIH4 RGSL1 MT2A UFSP1 FBLN5 PELI2 SPAG17 ENGASE OGFR TMEM71 TEKT2 MAPK7 ZCCHC13 EPHX2 INHBA PPP1R16A ZFYVE19
GDE1 PSTPIP2 SETDB2 SPIN4 STRA6 GH2 VMP1 ZNF711 MTHFD2 ARHGEF9 MUC20 ALG13 CEP128 MAGEA3 SMYD2 TAPT1 HHLA2 CTR9 MYO1E TREH APOLD1 TRAK1 ENO1 DACT1 AP1M2
PHC2 HSPA1B CMYA5 MED15 ATXN7L3B IFT80 DSN1 ECHDC2 SLC25A21 IRF2BP1 OR1K1 GMPPB HPS1 DEFB105A ZNF444 S100A5 ANAPC4 PEX3 PTPN3 TUBA3D CHTF8 PGM1 CXCR2 IGSF11 COQ8A
PVR ZNF480 COX7B MED18 PSMB2 ZBTB7B ZNF215 IL36B LIN9 ZNF474 ADAM7 RDH11 SNAP23 LRP2 TDP2 LMAN2L UXS1 PLEKHA5 SNIP1 FAM53C FRYL AHCTF1 ALG5 ATOSB CFAP184
CISD2 PDE1B PLCXD1 MRPS17 SLC49A4 SOS1 PID1 PHKB AGRN ZAN MRPL30 LIMS2 RUVBL1 TBC1D3I TOMM70 KPNA4 SLC44A4 RIPPLY3 ZNF549 SRSF1 CALB1 MAVS SLC22A3 SNX9 NBPF3
SCTR POLR2I MRPL48 ATXN10 NR3C1 CHMP1B SLC18A2 CNST EIF2D ZNF704 PPP1R7 KLHL13 ELMO2 PLAC9 PNPLA6 IL18BP UBXN6 BABAM1 ALPK3 ARPC4-TTLL3 MYO18B RRP1B EAPP PLAGL1 ADCK5
ACADSB UTP14A CDK17 UBASH3B TMEM270 IL12RB1 PTPN12 LZIC FTHL17 CLOCK CBLL2 RLN1 NMNAT3 MYO7A FBN1 TRAPPC2 NAP1L2 MCCD1 FPR3 CRYGD RNASEH2A DYNLRB2 DHH MON2 MPHOSPH10
RAD21 CADPS2 KIF14 SOCS3 MTMR2 UBE2Q2 OR5A2 GGN SRSF11 MAN1B1 TADA2B DPEP1 OSGIN1 TSPAN17 INPP5F N4BP1 MUCL1 PAFAH2 TIGD4 VDAC2 GNRHR FTCD HS3ST5 OSGIN2 NHP2
CDC50A SREK1 PGM2 RAB30 UBE2N MAFF CATSPERZ EGFR SULT1A3 HLA-DRB1 PKD1L3 ZNF595 FANK1 PHC3 PRPSAP2 LAMC3 DDI1 RPL39L TRIB3 CC2D2A SH3BP4 PNO1 HEY2 PPM1B PCDH20
CIRBP RNF149 LSM14A NHLRC1 MMP21 NOSIP ZNF555 ZNF106 NAT14 H6PD MAGEB10 THTPA EFR3A IFI27L2 SLC38A5 EML3 GXYLT1 DCP1B HNRNPA1 RBM28 MYL5 FASTKD2 CGREF1 MYNN CABS1
SEC31A SCEL INTS4 IL4I1 TMEM174 DNAJC22 ALPK1 NBPF1 MTCH2 SH3YL1 POLR2M ZC3H18 OXCT2 LRRC8D DEFB128 ZP4 CNEP1R1 CYRIA CYB5A SUCLG2 ZNF730 GCSH CPT2 PSAT1 CDK10
MAP4K5 NECTIN3 SLC28A1 MRPL33 IQCN DNAI3 PSD3 OR10A4 MMP2 GDF10 TUBE1 TJP3 GKAP1 PLAT GATAD1 EPRS1 RIMKLB PLP1 LYZL6 SLC2A14 JAZF1 ARMC8 RTCB TCEA2 CLIC4
G3BP1 ZC3H13 CERS2 GEMIN6 HAT1 NEK1 BAZ2B B3GNT3 MICAL1 RAD9B KBTBD7 PADI6 LGALS9 SACK1F LAMP1 AMFR TRMT10B KBTBD2 FNBP4 TMEM186 RNPS1 MCCC1 ADA DGKQ LGALS13
MBD1 GPX5 RIC8B PLAGL2 SPA17 CCDC136 TACO1 DRC4 OAZ3 UBL7 KCNE4 KANK1 NUP133 TRMT2B ACTR1A GLYATL1 ABCB7 MGST1 STK24 ENOPH1 ARPP21 RASGRP3 MEFV NMRAL1 SLC17A1
DSG1 ECSCR STK17A ZC3H14 POLR2L DLX4 FANCM NXF2 PRRG1 DMRTC1B POU2F3 RPRM AMN1 VCP TMEM203 IGF1R TSGA10IP ZNF343 GUCA2B SPMIP8 SNAPC5 SPECC1 RANGRF TBC1D19 FLAD1
CFAP70 APBB2 HOMER2 EIF4EBP1 FXYD6-FXYD2 MFSD11 LIMD2 UCKL1 ZNF10 KPNB1 SPAM1 POU1F1 SPHK2 COMMD5 KCNE1 TGDS ACACA TDRD5 MTMR11 MSMP TGFBR3 MTA1 HERC6 CNKSR1 RTEL1
GPAT4 TREX1 NSUN3 SLC25A46 FADD PTPRR SPNS1 PLA2R1 INTS6 PTGDS GK5 OR4M1 CYSLTR2 SEC61A1 QRICH2 KANSL1L SLC5A10 STK31 AKR1B15 SSPN FBXO27 SMIM15 EMB SREK1IP1 STX7
GIN1 MCAT PLLP RAB27B PRODH PPP1R35 FAM76B TJAP1 SDC2 NEK11 RNF113B CLN5 GBP4 KCNH6 COLEC11 HMGB1 TTI1 CSNK1A1 NINL CLK4 ZNF212 BBOX1 ERG28 CACYBP CHAF1A
SIGLECL1 CLCN2 LDAF1 IP6K2 SRRT RPL34 GLMP POC1A TECR UBE4B PPIC SLC35H1 CUL3 TPM1 RAD54B STIM1 ZSCAN32 TMEM97 SETD4 TDRD1 TPRX1 DNAJC13 DDX19B PARM1 DHX32
RBBP8NL MRPL20 GNMT TOMM20 ZNF224 AMBRA1 APMAP NPHP4 EEF1B2 INTS14 CDYL HOXA11 PROKR2 WDR26 KHDC3L TEX13B USP47 SORBS3 RNASE9 GRB10 PTGDR2 KANSL2 THAP8 RPL28 ZNF346
SPATA20 SLC33A1 PEX5L CTNS TIMM17B ZNF816 MRPL51 ZDHHC20 HBS1L ZNF451 ANKRD28 PCLO NFKB1 PRKAG1 TFPI2 SETD3 NCKAP1 PNRC2 PPFIBP2 RPA3 SDC1 ATG9A IFI44L GTF2H2C CLEC2D
CUL2 SLC35C1 SPOP KISS1R RIMBP3 RAD23A CCNO ILRUN FAM234A FGFBP1 PSG2 MX1 PDE7A PSPC1 OGFOD2 RSAD1 MAGI3 SEMA7A PCSK4 GBP2 OR6F1 RIOK2 PGM5 METTL3 UBR4
DNAI2 RNF111 GML SOAT1 COCH GNPTG AKAP17A NUDT12 RAB10 HPN ZNF660 OR51S1 ETFDH UBE2J2 ROPN1 HYDIN ARSK SDR39U1 NEMP2 GTSF1 CCDC39 SKIL GALP TM2D3 LRIG1
ZWILCH PSG3 GLIPR2 ARHGAP22 GPR135 GAN MYOCD ARFIP2 B4GALT3 GPR34 ZNF397 SPAG6 EPDR1 SLC9C2 GHDC TFB2M PRR11 COL23A1 PAX8 CRISPLD2 ZDHHC17 FAM24B WTAP ZFAND6 VPS37A
TTC23 ARMC12 CPAMD8 G3BP2 PGA3 TMEM54 CES1 APLP1 ZBTB47 USP32 ZBTB48 ATP8B2 SMG6 DHX15 CRABP2 ZNF410 CCDC90B SOD2 ANK3 SNRPA1 CNOT10 IRF5 DZANK1 SPRYD4 DCLRE1A
ANKRA2 MRTO4 LYZL2 STX5 DIP2A PPM1M MEOX1 USB1 SHC1 SLC35A4 CSF2RA NUDT19 CXCL1 PPP4C TNFSF15 CNNM4 PDZK1IP1 TNFRSF1A PSG6 KIF3A PPARG SPATA17 PRNP RPS17 IL11
DIPK2B SKA3 SLC9A3 PILRB MGARP CRAT SGF29 MYL12B SSRP1 RB1 NCKIPSD TMEM220 TBC1D7 ZNF35 FOXRED2 NCOA4 TMEM26 PWWP3B PLEKHG3 IHH WNT1 EML2 ABHD2 IKBIP EIF3G
RAB6A PLEKHJ1 ZNF646 COMMD4 CASP9 LGALS8 MMUT ISYNA1 BMPER VRTN DBT N4BP3 SPEG TMEM156 MAT2B ZNRF1 RNF128 CD47 FBXL3 PRPS2 KIR2DL3 GADD45B ZNF775 BRIP1 TSPY10
CDC25C PLA2G6 EML5 LGR6 ARF6 KLF8 UPP2 SNX12 TEDC2 ATG2A EFNB1 KCNS2 ATP5IF1 INO80D FNDC3B ATMIN SEC31B PLEK2 SPATA19 KIAA0753 ZDHHC19 DHX34 SLC29A3 SYNGAP1 DAXX
RPS12 DHRS11 ENDOV CRYM RPLP0 PLEKHA4 SMAP1 SPATA31D1 TAF5 MKNK2 MTFP1 NOP58 CD44 KANSL1 CDKN2AIP LIPC APOBEC3B FAABTP ARMCX4 FCRLB CALCOCO1 MAGEB3 ADRA1D UNC119B TSACC
CCDC184 EGFL7 KANSL3 UBAC2 BMP8B S100Z NECAP2 RUNDC1 EFCC1 AGAP1 DAB2 USP14 ZNF175 ZNF599 CTXN3 FLG HEBP1 TACR3 HOXA1 SPATA31D4 CRISPLD1 RPLP1 TRIT1 TSPAN31 OR9A2
DDAH2 CWC22 GMEB2 STX16 NRIP1 HBP1 OR13C5 FGF5 TMPRSS4 ZNF613 OR5T2 F2RL1 CEBPG DMAC2 AGGF1 PANK4 NUDT8 PEX11B SPARCL1 LPL MINDY4 USP9X DCPS PIGP GHITM
RPS7 CALR3 PGR TINAG MUTYH LUC7L2 LCA5 AQP6 WDR41 GTF2IRD2B SYPL1 HMGCL DCUN1D3 DONSON TBC1D3G TDRD10 GSTP1 SH2D6 AZGP1 SRD5A3 CDY1B EMC4 LSM8 GPATCH8 DDHD1
AFF1 PLA2G4C RNF19B MAPK11 CLEC4M ZNF629 GAS2L3 SV2B STX2 RBM10 QKI GSDME TRIM17 HEY1 PNPLA1 MYO19 COPS7B VIL1 NHLRC2 REST POC5 PCGF2 NABP1 PREPL FADS2
VCPIP1 ZFAND2B ENPP6 PMPCA SLC26A9 TRERF1 DAZAP1 ESPNL SNX21 PCDHB5 GCC1 PDK3 TMEM116 TIPARP ZNF461 DEFB107A DKK2 ST3GAL5 NEU4 ADAMTS7 SRSF7 ID4 KCNMA1 PCOLCE SSB
ANKAR H1-2 CAP1 UFSP2 TLE2 USP40 ELOVL2 CGB5 DIRAS2 BCL2L15 FCGR2A ZNF622 HMGN4 MAP1LC3B ATF7IP2 CORO2A SLC20A1 NECAB1 WDR37 GPD1L CUZD1 CDSN MACROH2A2 ITGA5 NR2F1
KIF26A GLYR1 COPB1 ACTG1 STXBP2 SNX29 HAS3 PXDNL TRMU ZNF438 PPP6R1 FBN2 CRH ARPP19 KCNJ15 ARHGAP44 ENAH SSX4 ZNF300 ING3 SNRPN SLC66A1 NMU OSTF1 LRRC9
TEX15 PALS2 ZDHHC4 HIF1A ADAR UBA52 CABYR SPATS2L PCDHB7 NDP TFEB BTN3A3 TASP1 MAP3K2 DRD5 FASTKD3 SUMF1 NRN1 CCDC120 VMAC MMP16 LEO1 GLIPR1L1 SHCBP1 POFUT3
RASGEF1C ZNF638 DUOXA1 WDR33 ROPN1L CENPP MTERF4 IPO9 KCNJ14 SHMT2 OR5H14 SUCO STK11 NTAQ1 TEX261 FAM9C TRMT10C GSTM4 AHSG MKRN1 CCDC42 TRIM58 CNNM1 ZNF83 HDAC7
PSME3IP1 PIGN MNMIP1 PREB REPS1 VGLL4 PIR RANBP9 IQGAP2 PLOD2 TIMELESS CAPN6 SELENOW CMKLR2 TMEM184C SLC35A5 ZNF680 AP1M1 PSMD5 LMNA ARTN TRHR FLVCR2 STMN2 CATSPERE
MRTFA BRAF TOMM40 EMC6 IRAG1 JUP NPR1 FGD6 ETV3 AGTRAP GYG1 S1PR1 ITGA7 FAM220A BIRC2 DAPP1 CRYBG3 CIMIP2A TRIM25 DSCC1 ZFHX4 TUT7 OTUD6B PIK3C2B TAOK3
SLC7A8 ZYX MUC5B NUTM1 PPP6R3 MC5R RFT1 TBC1D4 ALDH5A1 GPHN DCD SMARCE1 SGCB EDNRA HCFC2 UNKL GOLGA6A SLC25A27 NFS1 REC114 UBE2M RNF115 PLEKHH1 DHRS12 CNTD1
DEDD DVL3 IMP4 PRR7 ZNF679 VAMP2 STAU2 RPL7A VPS37D RHBG EIF6 CASKIN2 GID4 TRIM42 CYRIB PXMP2 LSM11 MYO1A TBCB MAMLD1 OR1Q1 KLF7 LRRC8B PPM1K STPG4
CLN8 TMPPE IL10RA TMEM196 APOBEC3G MXD3 ZNF547 AKTIP DAZ4 ATP6V1A TXNDC15 MATN2 ADH7 CELF1 SUV39H2 RBM23 ANAPC2 BTBD9 TDRD9 CACNB3 OCIAD2 CDC25B HYAL2 FOLR2 RARB
TMEM131L ZNF518B CPOX SEC16B SMTN TDRD3 RHOXF2 YIPF6 ZNF585A RNF31 LAMA2 CABIN1 ADRA2C ZNF501 ZNF134 TNFRSF12A GPATCH2L PRKAG2 EIF2B3 HPS4 DHCR7 XKRX WLS ZNF714 TPT1
ZNF707 TMEM237 SSX4B DDX41 EIF2AK4 TRAPPC3 TBPL1 DPEP2 SGTA CFAP251 PELI1 SPACA4 DCST2 RGS11 GREB1L GALNT10 ERC2 EME1 PGBD2 GFPT2 KRT80 RAB4A EEF1E1 IGFBP6 ARFRP1
CFH EDN2 ALDH1A2 ENSA SF3B3 FBXO17 PSMA7 CDK5R1 PKD2L1 RPL21 ZBTB10 GFAP TMEM178A ERMAP AKR1A1 BUD23 TMEM158 AFAP1 GFM1 PTPRC LCA5L OLFML2B PCP2 INCA1 SERAC1
ZNF568 NRDC GMFB SMIM29 SRD5A1 DNAJB12 PGGT1B ZSWIM8 ELAVL2 BDH1 HSFY2 GMCL2 NDST1 LIN54 PAQR3 PSMD1 VTN COQ3 GABPB1 SLC27A1 KIAA2013 CDH13 URB1 HHIP CBY2
BOD1L2 PRR5 ZNF107 ZNF177 ZNF282 CNOT11 TTC14 MAP3K12 AP3M2 NFE2L3 TSPAN2 ZNF574 SLC3A2 HSF5 TPP2 IFT56 NEK3 TRPM4 NUP37 XRCC6 KIFC3 SLIRP TYW2 SERHL2 XPO1
SUPT4H1 HORMAD2 KCNMB3 RAB5B HSD11B2 RGS10 AIMP2 ELMO1 KBTBD8 CEP85 ASTE1 EFL1 PCBD2 LRFN1 DNAJC25 BCAR1 BLTP1 MTFR2 CCDC25 ZNF507 IHO1 PEX11G RND3 PKP3 PSMD14
ATPAF1 GPBP1L1 UBXN8 DCAF6 XRCC2 GRM1 HCCS TRPT1 USO1 AMMECR1L RPL22L1 CTSA KLF17 MAGEB18 MCRS1 RNPEP ABHD14B PXYLP1 CYP4F22 STC1 COX7C TNRC6B FBXL17 FYRD1 HIPK4
CBX5 TPST2 ANAPC5 GNAO1 EARS2 SLC39A1 DENND5A SYCP2 PEX7 FTH1 ESPN DDX4 ZNF174 FRG1 USPL1 ABCB9 TAPBP PRPF4 TBC1D22B NOB1 RNASE1 UQCC3 UBL4B OR11A1 LY86
TSEN15 PQBP1 SSBP1 ACAD10 ZNF84 KMT2C CRTAP DEPP1 RPS20 OSER1 LMNB1 GNPDA1 SLK USP22 TRIM39 TARDBP SH2D4A USP7 ZNF626 CAPN10 RHNO1 MMP7 MAPK6 ZKSCAN2 TMEM126A
CCDC82 CAPN11 MTSS1 PLEKHM2 SGO1 DIS3 KDM1A MDC1 ARRDC4 LIAS DMRTC2 TMPRSS2 EPOR PAX2 KAT5 ADAM32 SCN3A DNASE1L1 ADAMTSL1 G2E3 RNF141 DAZ2 TM4SF18 ACSL6 TUBA3E
ECD ZNF385A XRN2 FGB DENND6A SNX7 ASAP3 CAPZB CLEC3B ZBTB8A TIMP1 ANGEL1 FXYD7 CLPP STN1 EZH2 RND2 PSCA CSGALNACT1 CDC42EP1 CTPS1 RAB1A FRMD6 PODN KCNJ1
CYLD HUWE1 ZFX ZBTB37 PTGER1 IFT74 TFG SMARCAL1 NRP2 LANCL2 TSFM SYTL2 ATP6V1E2 TLR7 P2RY6 MCU GRIK4 CDCA2 NCLN AKR1D1 SYNJ2 HES6 PRDM10 CCNY DDX10
KLHL15 NCOA6 MCM6 NUB1 TMLHE FHIP1B PDE9A GPATCH1 ZNF354C NISCH SF3B2 ORC5 SYCP2L USP9Y SPDL1 MS4A4A RGPD2 XPOT INSL6 SLC39A10 FAM241B WNT3A KLHDC7A TANK CNRIP1
ASB8 BTN1A1 RIN2 SCPEP1 NLE1 IVD ARHGAP42 SLC35E1 SEC61A2 XPO7 PHACTR2 KYAT3 CA2 DGKA ASNS NSUN2 ANAPC1 GNGT1 TKTL2 RELL2 ERCC3 COPA RPS6KA3 F11R KEL
SELENBP1 SLC60A1 GLIS3 RBL2 DNAL4 KMT5C PDLIM2 RNF181 JRK OR56A4 LILRB4 LARP6 S100P DDX49 CSK RAB35 SCARF2 ARMC1 FBXO4 CBX3 SLC9C1 MOGAT2 C1QTNF5 IPO13 DNAJC30
IZUMO2 MKLN1 MIDEAS DMXL1 RNASEH1 ESRRB TTLL1 DSTYK RNF187 MATCAP2 BAZ2A DNAJA2 SVOPL PLCB1 MBNL3 STEAP3 HM13 SPACA6 ACSL1 VTA1 NDN AGBL1 GAD1 RTN3 CYP27A1
CTSF TTLL4 FYCO1 AGK SLC46A3 MYL6B FANCE FBXO31 ECT2 CSTL1 KCNK6 DEFB126 GON7 HSPE1 PGLS MYLIP ANKIB1 STK26 MRGBP TYW1B SLCO2A1 RRBP1 EIF3B RUBCN FAM170B
JAM3 LRRIQ1 NPFF WWC1 GNAQ GFRA1 SMIM12 CPPED1 GPAT2 ZDHHC9 MTPAP GPBAR1 TCP10L CRIPTO CYTH3 MYL12A CLEC7A RPS2 FASTKD4 TSPAN13 TMEM231 MSN OAT CD34 THOC2
CALCRL ACSL3 ZZZ3 RFESD UXT APAF1 DYNLT4 ALDH3B2 PNPLA4 HSPH1 PAF1 LRGUK CCNB1IP1 METRN RBM33 MAL2 MCPH1 SLC30A8 TMEM39B SPINT4 H1-7 SSR4 MINDY3 KIAA1586 NBEAL2
LNX1 PITX2 FABP4 MCM3 SRP54 STAP2 RNF146 ENDOG CCP110 BBX IL1R2 ELOA2 MMP28 RANBP10 ATAD1 AMHR2 SKIC8 ZNF428 CDK2 SCML4 FNDC7 PLXNB2 SYNE2 TBC1D31 PRKRIP1
ACTRT2 NANOS3 FNIP2 RPL36 PAOX DNAH6 OLA1 GP1BA IQCF3 PIM2 PKP2 SSR2 FAM181A RPL30 SWSAP1 DDX39B AKR1B10 DAZ3 SCIN DCUN1D4 NOTCH4 SOX9 TEDDM1 FAM20A CNBD2
COL4A5 TBC1D10A SLC33A2 EDEM1 NR2C2 ABCF1 PRSS54 IRF6 CMTR2 MGST3 VKORC1L1 ATP5PO LOXL1 SLC4A9 PDZRN4 ZNF706 HSPA9 SIRT5 RASSF8 FKBP1A NAB2 SLC25A31 CTSS PDE8A DENND2D
ZNF692 IER5 EPN2 RSPO2 ASB1 CRYGN LEMD1 NAALADL2 ZSCAN23 PP2D1 GSTK1 ZNF655 CNDP2 PKHD1 GUCA2A GNB5 CALM1 MICAL3 GPR87 MAGEA9B TGIF2LY SIRT1 GCNT7 WDR77 LARGE2
EMC8 RAD51AP2 TMEM100 DYNLT1 ST3GAL6 NENF EFHB NR1H2 RAP1GAP2 SLC19A2 MFAP4 DCAF13 TOLLIP MAGEB6 CIAO2B ITSN1 APOA1 COX6B2 CCNDBP1 SLC30A9 THOC6 SRSF2 PPP4R4 PLSCR1 CREB3L2
TMEM205 PRDM4 PHF21A STK33 TSC22D1 TSPYL1 CUL7 DDX51 ZNF639 RDH12 FARS2 DSG4 GSDMC SSNA1 COL4A2 ACTL6A NUP88 ACOX2 CXADR HSDL2 ADGRF4 ZNF302 SLC10A1 HEATR3 ZNF841
TMEM11 TRMT2A MSANTD4 SOAT2 RPL35A CMTM1 CDH17 TOGARAM2 HSFX1 UBN1 NCBP2 DNAJC2 ADARB1 CAND1 ANKRD27 NLRC5 UBE2Q1 PRKCG PELO RPS18 USP48 CNOT4 OR2J3 TSLP MORN5
MTAP AMPD2 MYO1D GPNMB PPM1A SERTAD3 CTNND1 ZNF280B TRIM51 GOLGA2 ZBTB14 RBM19 RILPL2 MAJIN STAG3 MIER1 TMED4 GAK HSD3B7 DEFB119 ASPG BAZ1A GMCL1 FGF3 LAMA5
OR1J2 EDC3 PLEKHM3 ODF2L PTGIR CLDN5 GYPE PKHD1L1 SF3A1 DIO2 PRSS37 PDIK1L HES4 OTUD7B WDR74 TRUB2 CHKA RBM48 EPHB1 LACTB GRHL1 ACP5 VARS2 SDF2L1 GET3
ALKBH4 POLDIP3 GDNF UCN TAAR1 DEFB129 WDR11 LRRC55 JAKMIP3 RASSF6 LRRC32 ANKRD9 WDR62 FLYWCH2 POLR1A RABAC1 DGCR2 FAM133B TAF6L CYB5D1 LPAR3 CCDC34 CFAP77 UQCRC2 MTHFD1L
ERCC6 CIART ATF5 PCCA REV1 PNPLA8 CCL2 MXRA5 RNF182 PRSS57 VAMP4 CELA3B SP7 PRL TRIM48 FAHD1 TEX22 WNT7A LGALSL YEATS2 MMP23B ZNF350 ZNF487 REEP4 RAB17
H2BC12 HEATR4 CBR1 KDM3A HS1BP3 ZNF879 AQP3 PTTG1IP DUSP18 PCSK5 CDC37 ZNF607 TBC1D14 DHTKD1 BCL2A1 DPF2 GSR PLCL2 BLOC1S4 AHNAK2 POU4F1 ZNF446 LAS1L KCTD21 ZNF726
NXT2 EEF1AKMT1 PAK4 KIF21A GPER1 PCMTD1 RNF145 DAZL MNS1 SLC6A13 KRTCAP2 DZIP1 MTREX RPL37 RNF138 PLSCR4 CFAP119 ZBTB8B GSTA4 CFAP161 CARS1 RAVER1 AKT1S1 COL6A1 GET1
CCAR1 GAS2 ATG4B CTC1 CCDC91 DCAF1 KLK6 TXNDC2 PAXBP1 SPANXB1 ARHGAP36 KLHL29 ANKFY1 DNAH10 NCSTN TLR6 DNAJC15 HSPA12B RPL23 HDDC3 POT1 SLC35F2 RAB25 CABLES1 NKIRAS1
RNF14 RMP64 DAOA USP43 PDE3A MS4A14 PLA2G12A E2F4 RCBTB2 CHTF18 NFKBID S1PR3 LRIG3 TTLL2 CRELD1 UBAP2 FOXN2 IFRD1 SLC25A24 RBM3 TRMT1L TOPBP1 STXBP3 DEFB121 PRPF38B
GPS1 CA14 PWWP3A IRX4 CDCA7 CLDN15 HOXD4 JPT1 PPP2R2C DYNLRB1 FGD5 ZNF146 CDK5 BANF2 TAF1D LCMT1 INTS7 DLAT LGR5 MROH7 NXF2B TOPAZ1 HNRNPU RUSC1 OAS1
TRPC4 COG4 FRMD3 BORCS5 GPHRA PTCD1 PLA2G2A PRCP LAMB4 SH3GLB1 METTL15 DENND3 MED10 ABCF3 PUF60 PTPRG PPP1R2 PEX26 PRPF6 MMP10 ZNF419 STK38L ZNF454 LHX9 MLC1

Gene list: UROGENITAL SYSTEM
